Transcription factor: ISX (intestine specific homeobox)
Species: Homo sapiens
Database: ChEA3, GTEx co-expression library
Content: the 300 genes whose expression follows the factor's most closely across GTEx samples

Co-expressed genes (300):
CDH17 GUCY2C LRRC19 CDX1 ANKRD40CL GPA33 ATOH1 HHLA2 CDX2 MISP PRR15 TUBAL3 EPS8L3 VIL1 PPP1R14D PHGR1 EPCAM AOC1 CLRN3 NHERF4 URAD CDKN2B-AS1 PLS1 HEPACAM2 CHST5
LGALS4 BAIAP2L2 MYO7B DQX1 ENTPD8 SLC51B TSPAN8 PYY ZG16 KRT20 MUC13 UGT2A3 CLCA1 MARVELD3 CLDN3 LINC02313 ANKS4B UGT1A10 IHH MUC2 LINC02441 HOXB9 USH1C SMIM31 BTNL3
UGT2B17 RXFP4 MYO1A GUCA2A AMN CDHR5 BCL2L15 B3GALT5 GPR35 AGR3 TMIGD1 COXFA4L3 BEST4 ACSL5 HSD11B2 CA7 NXPE4 LINC02000 CLDN7 MTMR11 CES2 TMEM253 TDP2 HTR3E ST6GALNAC1
SLC26A2 NXPE1 SLC26A3 LRRC31 MOGAT3 FXYD3 SACK1E HNF4G SLC44A4 SELENBP1 TSPAN1 LRRC75A SATB2 ST14 GUCA2B NXPE2 PIGR RETNLB ADTRP MGAT4B SATB2-AS1 ETHE1 CALML4 NOX1 LINC02023
KRT8 FABP1 TINAG TMEM45B TBX10 TJP3 MEP1A BEST2 GCNT3 CASP6 CES3 B4GALNT2 OTOP2 CEACAM7 SLC67A1-AS SLC39A4 CAPN5 TMEM54 PDE9A DSG2 MUC12 PAX4 MUC3A PTPRH EFNA2
LINC01843 TRIM31 PLA2G10 HNF4A SLC35A3 PIGZ FOXH1 TPSG1 ATP10B ZZEF1 PRELID2 CDC42EP5 TRPM4 GAL3ST2 EPHB2 LINC00974 SLC37A1 PHLPP2 MS4A12 MIER3 CDHR2 CASP7 TNFRSF11A GLOD5 SEMA4G
FABP2 DGAT1 LINC01637 LGALS3 MROH3P CGN TMEM236 ENTPD5 PLEKHG6 ANXA13 APOBEC1 BTNL8 ERN2 PRORY SMIM22 GNA11 CHP2 B3GNT6 C3orf85 SLC67A1 SULT1B1 REP15 MIR3131 VILL EPHA10
SH2D7 PLCB3 AHCYL2 TRPM6 R3HDML TRIM15 ABO BPNT1 TRPM5 CEACAM5 HEPH FRYL TRABD2A MS4A8 LEFTY1 VDR CEACAM1 FUCA1 CNNM4 MOGAT2 RBMY2EP HKDC1 ARHGEF16 HOXB5 C11orf86
NAALADL1 ATP8B1 PEX26 HOXB6 ATP2C2 SLC13A2 CD2AP HSD17B11 ANPEP SI HECTD3 TMEM171 LINC01842 TMC4 OMP SLC9A2 SLC6A19 B3GNT7 MEP1B STYK1 ABHD3 F2RL1 AKR1C3 ANO9 FZD5
DGKQ ALPI LINC01648 LINC01687 TMEM37 NANS SLC10A2 SLC5A1 LLGL2 SLC17A8 ATP1A1 DDC SCIN HSD17B2 CORO2A HTR4 PLEKHJ1 MVP GSKIP GALNT12 MUC17 LINC01752 SCNN1B SLC7A9 NAAA
KCNA6 CA1 DNM2 SMPD3 SLC9A3 VSIG10 MS4A10 PRR15L MALRD1 SLC15A1 SLC35G1 PRSS8 B3GNT3 KRT12 ANKDD1B CLDN4 SMPDL3A ADGRG7 SLC5A9 PRR5L TST CPO SIAE SLC23A1 GSDMB
TREH SMIM24 REG4 MYB KRT19 SH2D6 LINC01559 CANT1 SQOR SLC35D2 TM6SF2 XPNPEP2 HOXB7 C1orf210 SLC28A2 SLC25A5 KLC4 CEACAM18 SPINK4 SLC23A3 GPR15LG TMEM139 CYP4F12 CLDN15 C1QTNF12
